regulation of organelle organization (GO:0033043)
Caenorhabditis elegans, WormEnrichr library GO Biological Process AutoRIF

Set type: genes linked to the term through PubMed papers that mention both

Genes (45):
- adt-2 (A disintegrin and metalloproteinase with thrombospondin motifs adt-2;Peptidase M12B domain-containing protein)
- apy-1 (Apyrase apy-1)
- atad-3 (ATPase family AAA domain-containing protein 3)
- atf-6 (Transcription factor atf-6 homolog)
- atn-1 (Alpha-actinin, sarcomeric)
- cdk-1 (Cyclin-dependent kinase 1)
- daf-2 (Insulin-like receptor subunit beta;Protein kinase domain-containing protein;receptor protein-tyrosine kinase)
- dbl-1 (Protein dbl-1)
- dbn-1 (DreBriN 1/DreBriN-like (where Drebrin is from Developmentally REgulated BRaIN protein) family homolog)
- dcap-1 (mRNA-decapping enzyme 1)
- egl-27 (Egg-laying defective protein 27;GATA-type domain-containing protein)
- emr-1 (Emerin homolog 1)
- epg-2 (Ectopic P granules protein 2)
- epg-7 (Autophagy-related protein 11 C-terminal domain-containing protein)
- him-14 (MutS protein homolog him-14)
- hsf-1 (Heat shock transcription factor hsf-1)
- lem-2 (LEM protein 2)
- lem-3 (Ankyrin repeat and LEM domain-containing protein 1 homolog)
- let-526 (ARID domain-containing protein)
- lin-40 (DIOX_N domain-containing protein;ELM2 domain-containing protein)
- lmn-1 (Lamin-1)
- mbk-2 (Dual specificity tyrosine-phosphorylation-regulated kinase mbk-2)
- mei-1 (Meiotic spindle formation protein mei-1)
- msh-5 (MutS protein homolog 5)
- mup-2 (Troponin T)
- nud-1 (Nuclear migration protein nudC)
- pat-10 (EF-hand domain-containing protein)
- pgl-1 (Guanyl-specific ribonuclease pgl-1)
- pgl-3 (Guanyl-specific ribonuclease pgl-3)
- rab-5 (small monomeric GTPase)
- rabx-5 (Rab5 GDP/GTP exchange factor)
- rad-51 (DNA repair protein RAD51 homolog)
- rba-1 (putative histone-binding protein rba-1)
- rol-6 (Cuticle collagen rol-6)
- rpm-1 (E3 ubiquitin-protein ligase rpm-1)
- sepa-1 (Protein sepa-1)
- set-16 (PHD-type domain-containing protein)
- spt-16 (FACT complex subunit spt-16)
- sqst-1 (ZZ-type domain-containing protein)
- sun-1 (Sun domain-containing protein 1)
- swsn-7 (ARID domain-containing protein;SWI/SNF chromatin remodeling complex subunit swsn-7)
- tpst-1 (Protein-tyrosine sulfotransferase A)
- tpst-2 (Putative protein-tyrosine sulfotransferase)
- ubql-1 (Ubiquilin)
- zyg-12 (Zygote defective protein 12)
